Organism: Homo sapiens
Source: Probes & Drugs

Targets (6):
- ALDH1A1 (aldehyde dehydrogenase 1 family member A1): biochemical pActivity 6.25
- ALOX15 (arachidonate 15-lipoxygenase): biochemical pActivity 4.4
- GAA (alpha glucosidase): biochemical pActivity 4.85
- LMNA (lamin A/C): biochemical pActivity 4.85
- NPSR1 (neuropeptide S receptor 1): biochemical pActivity 5.0
- TSHR (thyroid stimulating hormone receptor): biochemical pActivity 4.5

Compound: PD228727
